nuclear migration along microfilament
Rattus norvegicus, Gene Ontology annotations

The directed movement of the nucleus along microfilaments within the cell, mediated by motor proteins.

Identifier: GO:0031022
Synonyms: nuclear migration, microfilament-mediated
Parent terms: is a nuclear migration; is a actin filament-based movement; is a actin filament-based transport
Aspect: biological process
Evidence codes: IEA electronic annotation; ISO sequence orthology

Genes annotated directly (2):
- Sun2 (Sad1 and UNC84 domain containing 2): involved in, IEA; ISO
- Syne2 (spectrin repeat containing nuclear envelope protein 2): involved in, ISO
